GO Biological Process Annotations 2023
Organism: Homo sapiens
Source: Harmonizome
curated annotations of genes with biological processes

## hematopoietic stem cell homeostasis
Any biological process involved in the maintenance of the steady-state number of hematopoietic stem cells within a population of cells. (Gene Ontology, GO_0061484)
Genes: CCN3, OCIAD1, OCIAD2, SEPTIN4, UBAP2L

## negative regulation of nucleoside transport
Genes: DDI2

## lipid tube assembly
The aggregation, arrangement and bonding together of a set of macromolecules to form a macromolecular complex that contains a tube of lipid surrounded by a protein coat involved in membrane shaping of vesicle membranes as the fuse or undergo fission. (Gene Ontology, GO_0060988)
Genes: BIN1, SNX9

## response to amphetamine
Any process that results in a change in state or activity of a cell or an organism (in terms of movement, secretion, enzyme production, gene expression, etc.) as a result of an amphetamine stimulus. Amphetamines consist of a group of compounds related to alpha-methylphenethylamine. (Gene Ontology, GO_0001975)
Genes: DRD2, DRD4

## regulation of action potential firing pattern
Genes: SLC8A2

## negative regulation of neuron migration
Any process that stops, prevents or reduces the frequency, rate or extent of neuron migration. (Gene Ontology, GO_2001223)
Genes: ADGRG1, COL3A1, CX3CL1, NEXMIF, SRGAP3, TNN

## positive regulation of mucus secretion
Any process that activates or increases the frequency, rate or extent of the regulated release of mucus from a cell or a tissue. (Gene Ontology, GO_0070257)
Genes: ALOX12B

## farnesyl diphosphate metabolic process
The chemical reactions and pathways involving farnesyl diphosphate, an intermediate in carotenoid, sesquiterpene, squalene and sterol biosynthesis, as well as a substrate in protein farnesylation. (Gene Ontology, GO_0045338)
Genes: FDFT1, FDPS, PLPP6

## regulation of meiosis I
Any process that modulates the rate, frequency, or extent of meiosis I, a cell cycle process comprising the steps by which a cell progresses through the first phase of meiosis, in which cells divide and homologous chromosomes are paired and segregated from each other, producing two daughter cells. (Gene Ontology, GO_0060631)
Genes: WEE2

## dTDP metabolic process
The chemical reactions and pathways involving dTDP, deoxyribosylthymine diphosphate. (Gene Ontology, GO_0046072)
Genes: CMPK2, DTYMK

## prenylated protein catabolic process
The chemical reactions and pathways resulting in the breakdown of prenylated proteins. (Gene Ontology, GO_0030327)
Genes: PCYOX1, PCYOX1L

## positive regulation of sphingomyelin catabolic process
Any process that activates or increases the frequency, rate or extent of sphingomyelin catabolic process. (Gene Ontology, GO_2000755)
Genes: ENPP7, PRKCD

## purine ribonucleoside catabolic process
The chemical reactions and pathways resulting in the breakdown of any purine ribonucleoside, a nucleoside in which purine base is linked to a ribose (beta-D-ribofuranose) molecule. (Gene Ontology, GO_0046130)
Genes: ADA, MAPDA, ENPP4, PNP, SORD, TADA2A

## metanephric glomerulus development
The progression of the metanephric glomerulus over time from its initial formation until its mature state. The metanephric glomerulus is a capillary tuft which forms a close network with the visceral epithelium (podocytes) and the mesangium to form the filtration barrier and is surrounded by Bowman's capsule in nephrons of the mature vertebrate kidney, or metanephros. (Gene Ontology, GO_0072224)
Genes: OXSR1

## female meiosis I
The cell cycle process in which the first meiotic division occurs in the female germline. (Gene Ontology, GO_0007144)
Genes: MEIOC, BRME1, HSF2BP, MEIOB, TRIM75

## regulation of peptide secretion
Any process that modulates the frequency, rate, or extent of peptide secretion. (Gene Ontology, GO_0002791)
Genes: CD74, FFAR2, FFAR3

## regulation of glutamate secretion, neurotransmission
Any process that modulates the frequency, rate or extent of glutamate secretion, neurotransmission. (Gene Ontology, GO_1903294)
Genes: SLC38A2

## diaphragm development
The progression of the diaphragm over time from its initial formation to the mature structure. The diaphragm is a skeletal muscle that is responsible for contraction and expansion of the lungs. (Gene Ontology, GO_0060539)
Genes: BASP1, DISP1, STRA6, TCF21, WT1

## sarcosine metabolic process
Genes: GNMT, SARDH

## positive regulation of mitochondrial fusion
Any process that increases the frequency, rate or extent of merging of two or more mitochondria within a cell to form a single compartment. (Gene Ontology, GO_0010636)
Genes: PRKN, PLD6, ZDHHC6

## thymus epithelium morphogenesis
Genes: AIRE

## positive regulation of protein K48-linked ubiquitination
Any process that activates or increases the frequency, rate or extent of protein K48-linked ubiquitination. (Gene Ontology, GO_1902524)
Genes: BIRC2, GABARAP

## purine ribonucleoside biosynthetic process
The chemical reactions and pathways resulting in the formation of any purine ribonucleoside, a nucleoside in which purine base is linked to a ribose (beta-D-ribofuranose) molecule. (Gene Ontology, GO_0046129)
Genes: ADA, MAPDA, HPRT1, PGM2, TADA2A

## limb epidermis development
The process whose specific outcome is the progression of the epidermis of the limb over time, from its formation to the mature structure. The limb epidermis is the outer epithelial layer of the limb, it is a complex stratified squamous epithelium. (Gene Ontology, GO_0060887)
Genes: KDF1

## rhombomere 3 morphogenesis
The process in which the anatomical structure of rhombomere 3 is generated and organized. Rhombomeres are transverse segments of the developing rhombencephalon. Rhombomeres are lineage restricted, express different genes from one another, and adopt different developmental fates. Rhombomeres are numbered in an anterior to posterior order. (Gene Ontology, GO_0021658)
Genes: EGR2

## intracellular water homeostasis
Any process involved in the maintenance of an internal steady state of water within a cell. (Gene Ontology, GO_0009992)
Genes: AQP1, AQP11, AQP4, CLN3, FLNB, SCTR

## dermatan sulfate proteoglycan metabolic process
The chemical reactions and pathways involving dermatan sulfate proteoglycan, any glycoprotein whose glycosaminoglycan units are dermatan sulfate (chondroitin sulfate B). Dermatan sulfate is a glycosaminoglycan with repeats consisting of beta-(1,4)-linked L-iduronyl-beta-(1,3)-N-acetyl-D-galactosamine 4-sulfate units. (Gene Ontology, GO_0050655)
Genes: B3GAT3, CHST14, CSGALNACT1, CSGALNACT2, DSE, DSEL

## CMP-N-acetylneuraminate metabolic process
Genes: CMAHP, NANS

## memory T cell extravasation
Genes: F11R, ITGAL

## pressure natriuresis
The process in which the volume of blood increases renal pressure and thereby results in both an increase in urine volume (diuresis) and an increase in the amount of sodium excreted in the urine (natriuresis). (Gene Ontology, GO_0003095)
Genes: CYP4A11, CYP4F12, CYP4F2

